Organism: Macaca mulatta
Source: Gene Ontology annotations
Aspect: biological process
Evidence codes: IEA electronic annotation

Genes annotated directly: involved in, IEA (4):
SLC3A2, SLC43A1, SLC43A2, SLC7A5

GO term: isoleucine transport
The directed movement of isoleucine, (2R*,3R*)-2-amino-3-methylpentanoic acid, into, out of or within a cell, or between cells, by means of some agent such as a transporter or pore.
Identifier: GO:0015818
Parent terms: is a branched-chain amino acid transport; is a neutral amino acid transport
